# Low-set ears (part 3 of 3)

Organism: Homo sapiens
Source: Human Phenotype Ontology gene annotations

Upper insertion of the ear to the scalp below an imaginary horizontal line drawn between the inner canthi of the eye and extending posteriorly to the ear.

Genes with this phenotype in their diseases, continued:
- POMT2: muscular dystrophy-dystroglycanopathy (congenital with brain and eye anomalies), type A1 (OMIM:236670, 1/2); Walker-Warburg syndrome (ORPHA:899, occasional)
- POR: Congenital adrenal hyperplasia due to cytochrome P450 oxidoreductase deficiency (ORPHA:95699, occasional); Antley-Bixler syndrome with genital anomalies and disordered steroidogenesis (OMIM:201750, 1/3)
- PORCN: Focal dermal hypoplasia (ORPHA:2092, occasional); focal dermal hypoplasia (OMIM:305600)
- PPFIA3: PPFIA3-related neurodevelopmental disorder (OMIM:621122, 2/4)
- PPM1D: intellectual developmental disorder with gastrointestinal difficulties and high pain threshold (OMIM:617450, 7/10)
- PPP1CB: Noonan syndrome-like disorder with loose anagen hair 2 (OMIM:617506, 6/12)
- PPP1R12A: genitourinary and/or brain malformation syndrome (OMIM:618820, 1/12)
- PPP1R21: neurodevelopmental disorder with hypotonia, facial dysmorphism, and brain abnormalities (OMIM:619383, 6/9)
- PPP2R3C: gonadal dysgenesis, dysmorphic facies, retinal dystrophy, and myopathy (OMIM:618419, 4/4)
- PPP2R5D: Houge-Janssens syndrome type 1 (ORPHA:457279, occasional)
- PRDX1: methylmalonic aciduria and homocystinuria type cblC (OMIM:277400)
- PRIM1 (DNA primase subunit 1): primordial dwarfism-immunodeficiency-lipodystrophy syndrome (OMIM:620005, 5/5)
- PRKDC: severe combined immunodeficiency due to DNA-PKcs deficiency (OMIM:615966, occasional)
- PRKG2: acromesomelic dysplasia 4 (OMIM:619636, 1/2)
- PRPS1: X-linked intellectual disability-limb spasticity-retinal dystrophy-arginine vasopressin deficiency (ORPHA:423479, frequent); phosphoribosylpyrophosphate synthetase superactivity (OMIM:300661, 2/2)
- PRR12: neuroocular syndrome 1 (OMIM:619539, 2/3)
- PRRX1: agnathia-otocephaly complex (OMIM:202650, 2/2)
- PRUNE1: PRUNE1-related neurological syndrome (ORPHA:544469, occasional)
- PSAT1: Neu-Laxova syndrome 2 (OMIM:616038, 11/12)
- PSMD12: Stankiewicz-Isidor syndrome (OMIM:617516, 5/5)
- PTBP1: STAD syndrome (OMIM:621495, 10/26)
- PTCH1: Monosomy 9q22.3 syndrome (ORPHA:77301, very frequent)
- PTEN (phosphatase and tensin homolog): Juvenile polyposis of infancy (ORPHA:79076, occasional)
- PTF1A: Permanent neonatal diabetes mellitus-pancreatic and cerebellar agenesis syndrome (ORPHA:65288, very frequent); permanent neonatal diabetes mellitus-pancreatic and cerebellar agenesis syndrome (OMIM:609069)
- PTH1R: metaphyseal chondrodysplasia, Jansen type (OMIM:156400, 6/6); Blomstrand lethal chondrodysplasia (ORPHA:50945, very frequent)
- PTPMT1: neurodevelopmental disorder with ataxia and brain abnormalities (OMIM:621199, 4/6)
- PTPN11: LEOPARD syndrome 1 (OMIM:151100); Noonan syndrome 1 (OMIM:163950, 96/137)
- PUM1: neurodevelopmental disorder with motor abnormalities, seizures, and facial dysmorphism (OMIM:620719, 3/5)
- PURA: Severe neonatal hypotonia-seizures-encephalopathy syndrome due to 5q31.3 microdeletion (ORPHA:314655, occasional)
- PUS7: intellectual developmental disorder with abnormal behavior, microcephaly, and short stature (OMIM:618342, 1/3)
- PYCR1: autosomal recessive cutis laxa type 2B (OMIM:612940, 2/4)
- PYCR2: PYCR2-related microcephaly-progressive leukoencephalopathy (ORPHA:481152, frequent); leukodystrophy, hypomyelinating, 10 (OMIM:616420)
- QARS1 (glutaminyl-tRNA synthetase 1): diffuse cerebral and cerebellar atrophy - intractable seizures - progressive microcephaly syndrome (OMIM:615760, 1/3)
- QRICH1: Ververi-Brady syndrome 1 (OMIM:617982, 1/3)
- RAB23 (RAB23, member RAS oncogene family): RAB23-related Carpenter syndrome (OMIM:201000)
- RAB34 (RAB34, member RAS oncogene family): orofaciodigital syndrome 20 (OMIM:620718, 2/5)
- RAB3GAP1: Warburg micro syndrome 1 (OMIM:600118, 2/7)
- RAB3GAP2 (RAB3 GTPase activating non-catalytic protein subunit 2): Martsolf syndrome 1 (OMIM:212720, 1/1)
- RAB5IF: craniofacial dysmorphism, skeletal anomalies, and impaired intellectual development syndrome 2 (OMIM:616994, 1/1)
- RAC1: intellectual developmental disorder, autosomal dominant 48 (OMIM:617751, 1/7)
- RAD21: Cornelia de Lange syndrome 4 (OMIM:614701, 1/3)
- RAF1: LEOPARD syndrome 2 (OMIM:611554); Noonan syndrome 5 (OMIM:611553, 20/23)
- RALA: Hiatt-Neu-Cooper neurodevelopmental syndrome (OMIM:619311)
- RALGAPA1: neurodevelopmental disorder with hypotonia, neonatal respiratory insufficiency, and thermodysregulation (OMIM:618797, 1/4)
- RAP1B: thrombocytopenia 11 with multiple congenital anomalies and dysmorphic facies (OMIM:620654, 3/5)
- RAP1GDS1: Alfadhel syndrome (OMIM:620655, 1/1)
- RAPSN: fetal akinesia deformation sequence 2 (OMIM:618388, 2/2)
- RB1: Monosomy 13q14 syndrome (ORPHA:1587, frequent)
- RBM10: TARP syndrome (OMIM:311900, 1/2)
- RBSN: congenital myelofibrosis with anemia, neutropenia, developmental delay, and ocular abnormalities (OMIM:620939, 1/3)
- RDH11 (retinol dehydrogenase 11): Retinitis pigmentosa-juvenile cataract-short stature-intellectual disability syndrome (ORPHA:436245, frequent)
- RECQL4: Baller-Gerold syndrome (OMIM:218600)
- REL: 2p15p16.1 microdeletion syndrome (ORPHA:261349, frequent)
- RELN: Lissencephaly syndrome, Norman-Roberts type (ORPHA:89844, frequent)
- RERE: neurodevelopmental disorder with or without anomalies of the brain, eye, or heart (OMIM:616975, 1/10)
- RET: Renal agenesis, bilateral (ORPHA:1848, very frequent)
- RIPK4 (receptor interacting serine/threonine kinase 4): Bartsocas-Papas syndrome 1 (OMIM:263650, 3/4)
- RIT1: Noonan syndrome 8 (OMIM:615355, 4/5)
- RNASEH2A: Aicardi-Goutières syndrome (ORPHA:51, occasional); Aicardi-Goutieres syndrome 4 (OMIM:610333)
- RNASEH2B (ribonuclease H2 subunit B): Aicardi-Goutières syndrome (ORPHA:51, occasional)
- RNASEH2C: Aicardi-Goutières syndrome (ORPHA:51, occasional)
- RNU2-2: developmental and epileptic encephalopathy 119 (OMIM:621304, 3/3)
- RNU4-2 (RNA, U4 small nuclear 2): neurodevelopmental disorder with hypotonia, brain anomalies, distinctive facies, and absent language (OMIM:620851, 5/20)
- RNU4ATAC: microcephalic osteodysplastic primordial dwarfism type I (OMIM:210710); Microcephalic osteodysplastic primordial dwarfism types I and III (ORPHA:2636, very frequent)
- RNU5B-1: neurodevelopmental disorder with seizures and joint laxity (OMIM:621302, 1/1)
- RNU7-1: Aicardi-Goutières syndrome (ORPHA:51, occasional)
- ROR2: autosomal recessive Robinow syndrome (OMIM:268310, 14/21)
- RPGRIP1L: Joubert syndrome with hepatic defect (ORPHA:1454, occasional)
- RPL10: X-linked intellectual disability-cerebellar hypoplasia-spondylo-epiphyseal dysplasia syndrome (ORPHA:459070, occasional)
- RPL11: Diamond-Blackfan anemia (ORPHA:124, very rare)
- RPL15 (ribosomal protein L15): Diamond-Blackfan anemia (ORPHA:124, very rare)
- RPL17: Diamond-Blackfan anemia 22 (OMIM:621262, 1/2)
- RPL18: Diamond-Blackfan anemia (ORPHA:124, very rare)
- RPL26: Diamond-Blackfan anemia (ORPHA:124, very rare)
- RPL27: Diamond-Blackfan anemia (ORPHA:124, very rare)
- RPL31: Diamond-Blackfan anemia (ORPHA:124, very rare)
- RPL35: Diamond-Blackfan anemia (ORPHA:124, very rare)
- RPL35A: Diamond-Blackfan anemia (ORPHA:124, very rare); Diamond-Blackfan anemia 5 (OMIM:612528)
- RPL5: Diamond-Blackfan anemia (ORPHA:124, very rare)
- RPL8: Diamond-Blackfan anemia (ORPHA:124, very rare)
- RPL9: Diamond-Blackfan anemia (ORPHA:124, very rare)
- RPS10: Diamond-Blackfan anemia (ORPHA:124, very rare)
- RPS15A: Diamond-Blackfan anemia (ORPHA:124, very rare)
- RPS17: Diamond-Blackfan anemia (ORPHA:124, very rare)
- RPS19: Diamond-Blackfan anemia (ORPHA:124, very rare)
- RPS20: Diamond-Blackfan anemia (ORPHA:124, very rare)
- RPS23: brachycephaly, trichomegaly, and developmental delay (OMIM:617412, 1/2)
- RPS24: Diamond-Blackfan anemia (ORPHA:124, very rare)
- RPS26: Diamond-Blackfan anemia (ORPHA:124, very rare); Diamond-Blackfan anemia 10 (OMIM:613309, occasional)
- RPS27: Diamond-Blackfan anemia (ORPHA:124, very rare)
- RPS28: Diamond-Blackfan anemia (ORPHA:124, very rare)
- RPS29: Diamond-Blackfan anemia (ORPHA:124, very rare)
- RPS7: Diamond-Blackfan anemia (ORPHA:124, very rare)
- RRAGC: Long-Olsen-Distelmaier syndrome (OMIM:620609, 1/4)
- RREB1: 22q11.2 deletion syndrome (ORPHA:567, very frequent)
- RSPO2: tetraamelia syndrome 2 (OMIM:618021)
- RSPRY1: Progressive spondyloepimetaphyseal dysplasia-short stature-short fourth metatarsals-intellectual disability syndrome (ORPHA:457395, frequent); progressive spondyloepimetaphyseal dysplasia-short stature-short fourth metatarsals-intellectual disability syndrome (OMIM:616723, 1/1)
- RUSC2: intellectual developmental disorder, autosomal recessive 61 (OMIM:617773, 1/3)
- RXYLT1: Walker-Warburg syndrome (ORPHA:899, occasional)
- RYR1: King Denborough syndrome (OMIM:619542, 3/4)
- SAMHD1: Aicardi-Goutières syndrome (ORPHA:51, occasional)
- SATB2: chromosome 2q32-q33 deletion syndrome (OMIM:612313, 1/1); SATB2-associated syndrome due to a chromosomal rearrangement (ORPHA:251028, occasional); 2q32q33 deletion syndrome (ORPHA:251019, frequent)
- SCN4A: congenital myopathy 22B (OMIM:620369, 2/10)
- SCNM1: orofaciodigital syndrome 19 (OMIM:620107, 3/4)
- SCO2: cardioencephalomyopathy, fatal infantile, due to cytochrome c oxidase deficiency 1 (OMIM:604377, 1/1)
- SCYL2: arthrogryposis multiplex congenita 4, neurogenic, with agenesis of the corpus callosum (OMIM:618766, 6/6)
- SEC24C: 22q11.2 deletion syndrome (ORPHA:567, very frequent)
- SEPHS1: Ververi-Brady syndrome 2 (OMIM:621325, 2/5)
- SEPTIN9: amyotrophic neuralgia (OMIM:162100)
- SETBP1: Schinzel-Giedion midface retraction syndrome (OMIM:269150); Schinzel-Giedion syndrome (ORPHA:798, frequent); intellectual developmental disorder, autosomal dominant 29 (OMIM:616078, 3/6)
- SETD1A: neurodevelopmental disorder with speech impairment and dysmorphic facies (OMIM:619056, 4/15)
- SETD5 (SET domain containing 5): intellectual disability-facial dysmorphism syndrome due to SETD5 haploinsufficiency (OMIM:615761, 5/7)
- SF3B4: Nager acrofacial dysostosis (OMIM:154400)
- SGSM3: autosomal recessive intellectual developmental disorder 84 (OMIM:620401, 3/15)
- SH3PXD2B: Frank-Ter Haar syndrome (OMIM:249420, 1/1)
- SHOC2: Noonan syndrome-like disorder with loose anagen hair 1 (OMIM:607721, 30/33)
- SIAH1: Buratti-Harel syndrome (OMIM:619314, 5/5)
- SIM1: 6q16 microdeletion syndrome (ORPHA:171829, occasional)
- SKI: Shprintzen-Goldberg syndrome (ORPHA:2462, very frequent); Shprintzen-Goldberg syndrome (OMIM:182212, 32/37)
- SKIC3: trichohepatoenteric syndrome 1 (OMIM:222470)
- SLC12A2: Kilquist syndrome (OMIM:619080, 1/1)
- SLC1A4: Spastic tetraplegia-thin corpus callosum-progressive postnatal microcephaly syndrome (ORPHA:447997, occasional)
- SLC25A24: Fontaine progeroid syndrome (OMIM:612289, 8/9)
- SLC26A2: Atelosteogenesis type II (ORPHA:56304, occasional); Multiple epiphyseal dysplasia type 4 (ORPHA:93307, occasional)
- SLC37A4: congenital disorder of glycosylation, type IIw (OMIM:619525, 1/1)
- SLC39A8: SLC39A8-CDG (ORPHA:468699, occasional)
- SLC4A10: neurodevelopmental disorder with hypotonia and characteristic brain abnormalities (OMIM:620746, 1/5)
- SLC6A9: atypical glycine encephalopathy (OMIM:617301)
- SMAD2: congenital heart defects, multiple types, 8, with or without heterotaxy (OMIM:619657, 1/3)
- SMAD4: Myhre syndrome (OMIM:139210)
- SMARCA2: blepharophimosis-impaired intellectual development syndrome (OMIM:619293, 2/14)
- SMARCD2: specific granule deficiency 2 (OMIM:617475, 11/14)
- SMC3: Cornelia de Lange syndrome 3 (OMIM:610759, 1/3)
- SMC5: Atelis syndrome 2 (OMIM:620185, 1/4)
- SMG8: Alzahrani-Kuwahara syndrome (OMIM:619268, 1/9)
- SMG9: heart and brain malformation syndrome (OMIM:616920, 1/2)
- SMOC1: microphthalmia with limb anomalies (OMIM:206920)
- SMPD1: Chronic neurovisceral acid sphingomyelinase deficiency (ORPHA:618891, occasional)
- SMS (spermine synthase): X-linked intellectual disability, Snyder type (ORPHA:3063, occasional)
- SNRPB: cerebrocostomandibular syndrome (OMIM:117650)
- SOD1: spastic tetraplegia and axial hypotonia, progressive (OMIM:618598, 1/1)
- SON: ZTTK syndrome (ORPHA:500150, occasional); ZTTK syndrome (OMIM:617140)
- SOS1: Noonan syndrome 4 (OMIM:610733, 17/17)
- SOX11: intellectual developmental disorder with microcephaly and with or without ocular malformations or hypogonadotropic hypogonadism (OMIM:615866, 2/2)
- SOX4: Coffin-Siris syndrome 10 (OMIM:618506, 1/4)
- SOX5: Lamb-Shaffer syndrome (OMIM:616803)
- SOX6: Tolchin-Le Caignec syndrome (OMIM:618971, 1/19)
- SOX9: Campomelic dysplasia (ORPHA:140, frequent); campomelic dysplasia (OMIM:114290, 4/6)
- SPART: Autosomal recessive spastic paraplegia type 20 (ORPHA:101000, occasional)
- SPECC1L: SPECC1L-related hypertelorism syndrome (ORPHA:1519, frequent)
- SPEN (spen family transcriptional repressor): Radio-Tartaglia syndrome (OMIM:619312, 2/32)
- SPINT2: congenital secretory sodium diarrhea 3 (OMIM:270420, occasional)
- SPOP: Nabais Sa-de Vries Syndrome, Type 2 (OMIM:618829, 3/5)
- SPOUT1: neurodevelopmental disorder with poor growth, seizures, and brain abnormalities (OMIM:621154, 5/5)
- SPRED1: Legius syndrome (OMIM:611431)
- SPRED2: Noonan syndrome 14 (OMIM:619745, 4/4)
- SRCAP: Floating-Harbor syndrome (ORPHA:2044, occasional); Floating-Harbor syndrome (OMIM:136140, 9/13)
- SRD5A3 (steroid 5 alpha-reductase 3): SRD5A3-congenital disorder of glycosylation (OMIM:612379)
- SRRM2: intellectual developmental disorder, autosomal dominant 72 (OMIM:620439, 4/22)
- STAC3: Bailey-Bloch congenital myopathy (OMIM:255995, 2/2)
- STAG1: STAG1-related intellectual disability-facial dysmorphism-gastroesophageal reflux syndrome (ORPHA:502434, occasional)
- STAG2: Holoprosencephaly 13, X-linked (OMIM:301043, 1/12); Mullegama-Klein-Martinez syndrome (OMIM:301022)
- STAMBP: microcephaly-capillary malformation syndrome (OMIM:614261)
- STRA6: microphthalmia, syndromic 9 (OMIM:601186, 2/3); Matthew-Wood syndrome (ORPHA:2470, occasional)
- STXBP1: 9q33.3q34.11 microdeletion syndrome (ORPHA:495818, occasional)
- SUFU: Isolated Joubert syndrome (ORPHA:475, occasional)
- SUPT16H: neurodevelopmental disorder with dysmorphic facies and thin corpus callosum (OMIM:619480, 1/5)
- SUPT7L (SPT7 like, STAGA complex subunit gamma): FISCHER-ZIRNSAK PROGEROID SYNDROME (OMIM:621130, 1/1)
- TAF1: intellectual developmental disorder, X-linked, syndromic 33 (OMIM:300966, 9/12); X-linked intellectual disability-global development delay-facial dysmorphism-sacral caudal remnant syndrome (ORPHA:480907, very frequent)
- TAF4: intellectual developmental disorder, autosomal dominant 73 (OMIM:620450, 1/1)
- TALDO1: transaldolase deficiency (OMIM:606003)
- TAOK1: developmental delay with or without intellectual impairment or behavioral abnormalities (OMIM:619575, 3/8)
- TAPT1: complex lethal osteochondrodysplasia (OMIM:616897)
- TASP1: Suleiman-El-Hattab syndrome (OMIM:618950, 4/4)
- TBC1D24: DOORS syndrome (ORPHA:79500, frequent); DOORS syndrome (OMIM:220500, 10/17)
- TBC1D32: Alsahan-Harris syndrome (OMIM:621307, 3/8)
- TBCE: hypoparathyroidism-retardation-dysmorphism syndrome (OMIM:241410)
- TBCK: hypotonia, infantile, with psychomotor retardation and characteristic facies 3 (OMIM:616900, 1/6)
- TBX1: 22q11.2 deletion syndrome (ORPHA:567, very frequent); DiGeorge syndrome (OMIM:188400)
- TBX15: pelviscapular dysplasia (OMIM:260660, 2/2); Pelviscapular dysplasia (ORPHA:93333, very frequent)
- TBX2: vertebral anomalies and variable endocrine and T-cell dysfunction (OMIM:618223, 3/4)
- TCF20 (transcription factor 20): developmental delay with variable intellectual impairment and behavioral abnormalities (OMIM:618430)
- TCTN1 (tectonic family member 1): Isolated Joubert syndrome (ORPHA:475, occasional)
- TCTN2: Meckel syndrome 8 (OMIM:613885, 1/5); Isolated Joubert syndrome (ORPHA:475, occasional)
- TCTN3: orofaciodigital syndrome IV (OMIM:258860); Orofaciodigital syndrome type 4 (ORPHA:2753, very frequent); Isolated Joubert syndrome (ORPHA:475, occasional)
- TEFM: combined oxidative phosphorylation deficiency 58 (OMIM:620451, 2/7)
- TENM3: microphthalmia, isolated, with coloboma 9 (OMIM:615145)
- TFAP2A: branchiooculofacial syndrome (OMIM:113620)
- TFAP2B (transcription factor AP-2 beta): Char syndrome (OMIM:169100)
- TGDS: Catel-Manzke syndrome (OMIM:616145, 2/5)
- TGFBR1: Loeys-Dietz syndrome 1 (OMIM:609192, 1/3)
- THUMPD1: neurodevelopmental disorder with speech delay and variable ocular anomalies (OMIM:619989)
- TM2D3: neurocardiorenal malformation syndrome (OMIM:621379, 1/1)
- TMCO1: craniofacial dysmorphism, skeletal anomalies, and impaired intellectual development 1 (OMIM:213980, 11/11)
- TMEM107: orofaciodigital syndrome 16 (OMIM:617563, 1/1)
- TMEM147 (transmembrane protein 147): neurodevelopmental disorder with facial dysmorphism, absent language, and pseudo-pelger-huet anomaly (OMIM:620075, 1/22)
- TMEM165: TMEM165-congenital disorder of glycosylation (OMIM:614727)
- TMEM216: Joubert syndrome 2 (OMIM:608091)
- TMEM218: Isolated Joubert syndrome (ORPHA:475, occasional)
- TMEM237: Isolated Joubert syndrome (ORPHA:475, occasional); Joubert syndrome 14 (OMIM:614424)
- TMEM260: structural heart defects and renal anomalies syndrome (OMIM:617478, 1/4)
- TMEM67: Joubert syndrome with hepatic defect (ORPHA:1454, occasional); Isolated Joubert syndrome (ORPHA:475, occasional)
- TMEM70: mitochondrial complex V (ATP synthase) deficiency, nuclear type 2 (OMIM:614052); TMEM70-related mitochondrial encephalo-cardio-myopathy (ORPHA:1194, very frequent)
- TMEM94: intellectual developmental disorder with cardiac defects and dysmorphic facies (OMIM:618316, 8/10)
- TOE1: pontocerebellar hypoplasia type 7 (OMIM:614969, 1/11)
- TOGARAM1: Joubert syndrome 37 (OMIM:619185, 2/5); Isolated Joubert syndrome (ORPHA:475, occasional)
- TOP2B: B-cell immunodeficiency, distal limb anomalies, and urogenital malformations (OMIM:609296, 1/1)
- TPM2: arthrogryposis, distal, type 1A (OMIM:108120)
- TPM3: Intermediate nemaline myopathy (ORPHA:171433, occasional)
- TRA2B: Ramond-Elliott neurodevelopmental syndrome (OMIM:621421, 1/1)
- TRAF7: cardiac, facial, and digital anomalies with developmental delay (OMIM:618164, 2/7)
- TREX1: Aicardi-Goutières syndrome (ORPHA:51, occasional)
- TRIP11: achondrogenesis type IA (OMIM:200600, 1/1)
- TRIP12: Clark-Baraitser syndrome (OMIM:617752, 3/16)
- TRIP13: mosaic variegated aneuploidy syndrome 3 (OMIM:617598, 1/6)
- TRPV6 (transient receptor potential cation channel subfamily V member 6): hyperparathyroidism, transient neonatal (OMIM:618188, 1/6)
- TRRAP: developmental delay with or without dysmorphic facies and autism (OMIM:618454)
- TSPEAR: tooth agenesis, selective, 10 (OMIM:620173, 1/4)
- TSR2: Diamond-Blackfan anemia (ORPHA:124, very rare)
- TTC5: neurodevelopmental disorder with cerebral atrophy and variable facial dysmorphism (OMIM:619244, 3/8)
- TTI1: neurodevelopmental disorder with microcephaly and movement abnormalities (OMIM:620445, 1/11)
- TUBB (tubulin beta class I): skin creases, congenital symmetric circumferential, 1 (OMIM:156610, 3/3)
- TUBB3: Cortical dysgenesis with pontocerebellar hypoplasia due to TUBB3 mutation (ORPHA:300570, occasional)
- TWIST1: Saethre-Chotzen syndrome (ORPHA:794, occasional); Saethre-Chotzen syndrome (OMIM:101400); Sweeney-Cox syndrome (OMIM:617746, 1/2)
- TWIST2: Barber-Say syndrome (OMIM:209885, 2/12); ablepharon macrostomia syndrome (OMIM:200110, 4/10)
- TXNDC15: meckel syndrome 14 (OMIM:619879, 3/4)
- UBA2: ACCES syndrome (OMIM:619959, 1/1)
- UBE3B: oculocerebrofacial syndrome, Kaufman type (OMIM:244450, 4/4)
- UBR7: Li-Campeau syndrome (OMIM:619189, 3/7)
- UFC1: neurodevelopmental disorder with spasticity and poor growth (OMIM:618076, 1/8)
- UFD1: 22q11.2 deletion syndrome (ORPHA:567, very frequent)
- UGP2: developmental and epileptic encephalopathy, 83 (OMIM:618744, 4/13)
- UHRF1: ICF syndrome (ORPHA:2268, occasional)
- UNC80: hypotonia, infantile, with psychomotor retardation and characteristic facies 2 (OMIM:616801)
- UPF3B: Lujan-Fryns syndrome (ORPHA:776, occasional)
- USP7: Hao-Fountain syndrome due to USP7 mutation (OMIM:616863, 1/7)
- USP9X: intellectual developmental disorder, X-linked 99, syndromic, female-restricted (OMIM:300968); X-linked female restricted facial dysmorphism-short stature-choanal atresia-intellectual disability (ORPHA:480880, occasional)
- VAC14: Yunis-Varon syndrome (ORPHA:3472, frequent)
- VANGL2: Isolated exencephaly (ORPHA:563612, occasional)
- VARS1: neurodevelopmental disorder with microcephaly, seizures, and cortical atrophy (OMIM:617802, 1/2)
- VIPAS39: arthrogryposis, renal dysfunction, and cholestasis 2 (OMIM:613404); Arthrogryposis-renal dysfunction-cholestasis syndrome (ORPHA:2697, occasional)
- VPS33B: arthrogryposis, renal dysfunction, and cholestasis 1 (OMIM:208085); Arthrogryposis-renal dysfunction-cholestasis syndrome (ORPHA:2697, occasional)
- VPS35L: 3C syndrome (ORPHA:7, frequent)
- WARS2: WARS2-related combined oxidative phosphorylation defect (ORPHA:572798, occasional)
- WASHC4: intellectual developmental disorder, autosomal recessive 43 (OMIM:615817, 1/2)
- WASHC5: 3C syndrome (ORPHA:7, frequent); Ritscher-Schinzel syndrome 1 (OMIM:220210)
- WBP11: vertebral, cardiac, tracheoesophageal, renal, and limb defects (OMIM:619227, 1/11)
- WBP4: NEURODEVELOPMENTAL DISORDER WITH HYPOTONIA, FEEDING DIFFICULTIES, FACIAL DYSMORPHISM, AND BRAIN ABNORMALITIES (OMIM:620852, 5/9)
- WDR35: cranioectodermal dysplasia 2 (OMIM:613610, 2/2)
- WDR37: neurooculocardiogenitourinary syndrome (OMIM:618652, 3/5)
- WDR73: Galloway-Mowat syndrome 1 (OMIM:251300)
- WNK3: Prieto syndrome (OMIM:309610)
- WNT3: tetraamelia syndrome 1 (OMIM:273395)
- WNT4: SERKAL syndrome (OMIM:611812, 1/3)
- WNT5A: autosomal dominant Robinow syndrome 1 (OMIM:180700, 2/6); Autosomal dominant Robinow syndrome (ORPHA:3107, occasional)
- WNT7A: phocomelia, Schinzel type (OMIM:276820)
- WNT7B (Wnt family member 7B): Matthew-Wood syndrome (ORPHA:2470, occasional)
- WNT9B: Renal agenesis, bilateral (ORPHA:1848, very frequent)
- XPO1: 2p15p16.1 microdeletion syndrome (ORPHA:261349, frequent)
- XYLT2: spondylo-ocular syndrome (OMIM:605822, 1/2); Spondylo-ocular syndrome (ORPHA:85194, occasional)
- YWHAE: 17p13.3 microduplication syndrome (ORPHA:217385, frequent)
- YY1 (YY1 transcription factor): Gabriele-de Vries syndrome (ORPHA:506358, occasional); Gabriele de Vries syndrome (OMIM:617557, 1/10)
- ZBTB18: intellectual developmental disorder, autosomal dominant 22 (OMIM:612337); Distal deletion 1q syndrome (ORPHA:36367, very frequent)
- ZBTB24: immunodeficiency-centromeric instability-facial anomalies syndrome 2 (OMIM:614069); ICF syndrome (ORPHA:2268, occasional)
- ZC4H2: Wieacker-Wolff syndrome, female-restricted (OMIM:301041); Wieacker-Wolff syndrome (OMIM:314580)
- ZDHHC9: Lujan-Fryns syndrome (ORPHA:776, occasional)
- ZFX: intellectual developmental disorder, X-linked, syndromic 37 (OMIM:301118, 1/18)
- ZIC3: heterotaxy, visceral, 1, X-linked (OMIM:306955, 2/9)
- ZMIZ1: neurodevelopmental disorder with dysmorphic facies and distal skeletal anomalies (OMIM:618659)
- ZMPSTE24: Restrictive dermopathy (ORPHA:1662, very frequent); restrictive dermopathy 1 (OMIM:275210)
- ZMYM2: neurodevelopmental-craniofacial syndrome with variable renal and cardiac abnormalities (OMIM:619522, 2/19)
- ZNF148: global developmental delay, absent or hypoplastic corpus callosum, and dysmorphic facies (OMIM:617260, 1/4)
- ZNF292: intellectual developmental disorder, autosomal dominant 64 (OMIM:619188, 2/15)
- ZNF462: Weiss-Kruszka Syndrome (ORPHA:502430, occasional); Weiss-Kruszka syndrome (OMIM:618619, 6/24)
- ZNF699: DEGCAGS syndrome (OMIM:619488, 1/13)
- ZRSR2: orofaciodigital syndrome 21 (OMIM:301132, 2/6)
- ZSCAN10: otofacial neurodevelopmental syndrome (OMIM:620910, 4/4)
- ZSWIM6 (zinc finger SWIM-type containing 6): acromelic frontonasal dysostosis (OMIM:603671, 1/9)

Genes in whose patients this phenotype was looked for and not seen (1):
- EMILIN1 (elastin microfibril interfacer 1): arterial tortuosity-bone fragility syndrome (OMIM:620908, 0/6)

Identifier: HP:0000369
Synonyms: Low set ears; Low-set pinnae; Lowset ears; Melotia
Parent terms: is a Abnormal location of ears
